# PD051445

Organism: Homo sapiens
Source: Probes & Drugs

Targets (4):
- PTPN1 (protein tyrosine phosphatase non-receptor type 1): inhibitor; biochemical pActivity 5.31
- PTPN2 (protein tyrosine phosphatase non-receptor type 2): biochemical pActivity 5.29
- PTPRS (protein tyrosine phosphatase receptor type S): inhibitor; biochemical pActivity 5.44
- STAT3 (signal transducer and activator of transcription 3): biochemical pActivity 4.71
